Organism: Rattus norvegicus
Source: PathWhiz, Enrichment Map gene sets
Note: members projected from human orthologs

Genes (19):
- Gsr (glutathione-disulfide reductase)
- Ppat (phosphoribosyl pyrophosphate amidotransferase)
- Gad1 (glutamate decarboxylase 1)
- Gls2 (glutaminase 2)
- Cad (carbamoyl-phosphate synthetase 2, aspartate transcarbamylase, and dihydroorotase)
- Nagk (N-acetylglucosamine kinase)
- Glud1 (glutamate dehydrogenase 1)
- Abat (4-aminobutyrate aminotransferase)
- Gclm (glutamate cysteine ligase, modifier subunit)
- Gnpnat1 (glucosamine-phosphate N-acetyltransferase 1)
- Aldh5a1 (aldehyde dehydrogenase 5 family, member A1)
- Got2 (glutamic-oxaloacetic transaminase 2)
- Gfpt1 (glutamine fructose-6-phosphate transaminase 1)
- Cps1 (carbamoyl-phosphate synthase 1)
- Qars1 (glutaminyl-tRNA synthetase 1)
- Gpt (glutamic--pyruvic transaminase)
- Gss (glutathione synthetase)
- Gclc (glutamate-cysteine ligase, catalytic subunit)
- Gmps (guanosine monophosphate synthase)

Pathway: Hyperinsulinism-Hyperammonemia Syndrome
Identifier: PW000072
